Organism: Drosophila melanogaster
Source: FlyBase phenotype annotations (phenotypic class, or the anatomical structure affected)

Genes whose perturbation gives this phenotype (7):
- Act57B (Actin 57B): Act57B<E84K> PMID:25066865
- Apc2 (Adenomatous polyposis coli 2): Apc2<g10> PMID:21486956
- bmm (brummer): bmm<1> (oogenesis) PMID:37306387
- cv-c (crossveinless c): cv-c<7> PMID:17021037
- hts (hu li tai shao): hts<01103> PMID:25066865
- Pxt (Peroxinectin-like): Pxt<unspecified> (oogenesis) PMID:37306387
- wash (washout): wash<Δ185> (oogenesis) PMID:29549166

Phenotype: cortical actin cytoskeleton
